Organism: Mus musculus
Source: miEAA, NPInter mature

microRNAs (17):
mmu-miR-30c-2-3p, mmu-miR-30e-3p, mmu-miR-96-5p, mmu-miR-182-5p, mmu-miR-717, mmu-miR-16-1-3p, mmu-miR-30b-3p, mmu-miR-674-3p, mmu-miR-374c-5p, mmu-miR-384-3p, mmu-miR-98-5p, mmu-miR-1961, mmu-miR-470-3p, mmu-miR-30d-5p, mmu-miR-144-3p, mmu-miR-882, mmu-miR-30a-3p

microRNA set: Trim71
